autosomal dominant limb-girdle muscular dystrophy type 2
Caenorhabditis elegans, Alliance of Genome Resources disease annotations

An autosomal dominant limb-girdle muscular dystrophy that has material basis in heterozygous mutation in the TNPO3 gene on chromosome 7q32.

Identifier: DOID:0110304
Synonyms: autosomal dominant limb-girdle muscular dystrophy type 1F; LGMD1F; muscular dystrophy limb-girdle type 1F
Parent terms: is a autosomal dominant limb-girdle muscular dystrophy
Evidence codes: IEA electronic annotation

Associated genes (1):
- tsr-1 (Xpo1 domain-containing protein): implicated via orthology, IEA based on TNPO3 (Hsa), Tnpo-SR (Dme)
